Organism: Homo sapiens
Source: Harmonizome dataset HPO Gene-Disease Associations
Set type: phenotype
Association: gene-phenotype associations by mapping disease genes to disease phenotypes
Measurement: association by data aggregation

Genes (56):
EBP, DHCR7, ATP7A, PIGN, STRA6, FOXF1, CRTAP, XDH, RAB23, FLNA, WNT5A, KAT6B, WFS1, RBM10, CCBE1, MASP1, BRAF, PIGL, HOXD13, SALL4, HYLS1, ATRX, NBN, LRIG2, B3GLCT,
NSDHL, SOX9, ARNT2, G6PC3, FAM20C, PEX1, WASHC5, ACTG2, SRCAP, CHD7, CHRM3, LTBP4, RAD51C, SEMA3E, SHH, HPSE2, KANSL1, TBX1, ZIC3, ROR2, SETBP1, TP63, CPT2, PORCN, CHST14,
ERBB3, UBR1, MKKS, FGFR2, SOX17, TBX15

Set: dilatation of the renal pelvis
The presence of dilatation of the renal pelvis. (Human Phenotype Ontology, HP_0010946)
Link: http://compbio.charite.de/hpoweb/showterm?id=HP:0010946
